Organism: Gallus gallus
Source: Gene Ontology annotations
Aspect: biological process
Evidence codes: IEA electronic annotation

Genes annotated directly (1):
- SCARB1 (scavenger receptor class B member 1): involved in, IEA

GO term: positive regulation of sphingolipid mediated signaling pathway
Any process that activates or increases the frequency, rate or extent of sphingolipid signaling.
Identifier: GO:1902070
Synonyms: up regulation of sphingolipid mediated signaling pathway; up-regulation of sphingolipid mediated signaling pathway; upregulation of sphingolipid mediated signaling pathway
Parent terms: is a positive regulation of signal transduction; is a regulation of sphingolipid mediated signaling pathway
Regulates: positively regulates sphingolipid mediated signaling pathway
